# secretory granule

Organism: Gallus gallus
Source: Gene Ontology annotations
Aspect: cellular component
Evidence codes: IBA biological aspect of ancestor; IDA direct assay; IEA electronic annotation; TAS traceable author statement

A small subcellular vesicle, surrounded by a membrane, that is formed from the Golgi apparatus and contains a highly concentrated protein destined for secretion. Secretory granules move towards the periphery of the cell and upon stimulation, their membranes fuse with the cell membrane, and their protein load is exteriorized. Processing of the contained protein may take place in secretory granules.

Genes annotated directly (10):
- AvBD1 (avian beta-defensin 1): located in, TAS PMID:16430960
- MEPE (matrix extracellular phosphoglycoprotein): located in, IDA PMID:10551857
- P46157: located in, TAS PMID:16430960
- PTPRN (protein tyrosine phosphatase, receptor type N): is active in, IBA | located in, IEA
- PCSK1 (proprotein convertase subtilisin/kexin type 1): is active in, IEA
- CHGB (chromogranin B): is active in, IBA | located in, IEA
- CPE (carboxypeptidase E): is active in, IEA
- DEFB4A (defensin beta 4A): located in, TAS PMID:16430960
- SCG2 (secretogranin II): is active in, IBA | located in, IEA
- SLC30A8 (solute carrier family 30 member 8): is active in, IEA | located in, IEA

Genes annotated directly: is active in, IBA (7):
- LOC101750376 (kallikrein-15-like)
- AVP (arginine vasopressin)
- OXT (oxytocin/neurophysin I prepropeptide)
- STXBP1 (syntaxin binding protein 1)
- GAL (galanin and GMAP prepropeptide)
- RAB11FIP5 (RAB11 family interacting protein 5)
- TRH (thyrotropin releasing hormone)

Genes annotated directly: located in, IEA (21):
SYTL4, ATP6V1A, THBS1, HSPD1, PLAT, SCG5, SLC17A9, CHGA, CBARP, WFS1, SYPL1, BRCA2, EXOC3L1, GHRHR, SLC30A5, POMC, GH, CRHBP, CARTPT, FSTL4, TF

Further genes annotated to more specific terms (132):
IQUB, ACRBP, RAB26, CALR3, ICA1, CAV2, FGB, VPS13A, ENKUR, ANXA11, CALR, SLC30A2, CAV1, TCTEX1D4, GOLGA1, UNC13D, TEKT3, SYT2, GRP, ABCA3, RAB2A, ATP8B3, ECE1, LOC423176, FZD8,
NCF2, MMRN1, ITPR3, LAMP2, ACRL, ADRB1, ATP6V0A2, A0A8V1ADX9, THBS2, POMT1, LOC425470, STXBP5L, OLFM4, CYB561, ADAM8, TRIM36, A0A8V0YDX3, SPX, SLC2A14, RAB3A, SYT9, PLCZ1, ANXA7, TCP11, RAB10,
TCIRG1, ITPR2, USP8, ANXA4, HPS4, PLA2G10, FNDC3A, DNASE1, TRIP11, A0A8V0Y4I2, PENK, BSG, DNAJC5, ZPBP2, GHRL, HYAL3, TMPRSS12, GNS, MOXD1, OPNP, SCG3, CAPN11, SLC9A8, RAB14, ITPR1,
DVL1, NPY, DMXL2, MYH9, EPHA5, PNLIPRP1, MYO5A, RAP1B, VPS13C, SPAM1, APOLD1, VWF, SPACA1, SPACA9, ATP8B4, HEXA, MORN3, FGG, IMPAD1, VDAC2, ZPBP1, CFAP65, SYT13, VPS13B, A0A8V1AB59,
HEXB, SCNN1A, SYT8, SYT1, SYT4, DBH, LOC428867, SPAG17, PLCB2, F5, TMED10, ATP8A1, ABHD2, RACGAP1, CLU, IFT20, CALCR, IGF1, SLIRP, TMEM184A, PDYN, LRGUK, VAMP1, SPATA16, CACNA2D1,
A0A8V0Y7Z6, CA4, CTSL2, STK31, VPS33B, DLD, DNM1

Identifier: GO:0030141
Parent terms: is a secretory vesicle; part of endomembrane system
Child terms with annotated genes: acrosomal vesicle (54); secretory granule membrane (46); dense core granule (25); platelet alpha granule (7); insulin-responsive compartment (4); Weibel-Palade body (4); secretory granule lumen (8); specific granule (5); azurophil granule (4); chromaffin granule (12); zymogen granule (6); lamellar body (2); platelet dense granule (3); cortical granule (6); tertiary granule (2); mucin granule (1)
